Set: UBE2E2
Species: Homo sapiens
Database: Harmonizome dataset Pathway Commons Protein-Protein Interactions
Description: ubiquitin-conjugating enzyme E2E 2.  (NCBI Entrez Gene Database, 7325)
Link: http://www.ncbi.nlm.nih.gov/gene/7325
Set type: interacting protein
Association: protein-protein associations from low-throughput or high-throughput protein-protein interaction data
Measurement: association by data aggregation

Genes (81):
- APP (amyloid beta precursor protein)
- ARIH2 (ariadne RBR E3 ubiquitin protein ligase 2)
- BARD1 (BRCA1 associated RING domain 1)
- BRCA1 (BRCA1 DNA repair associated)
- CHFR (checkpoint with forkhead and ring finger domains)
- CUL3 (cullin 3)
- CUL9 (cullin 9)
- DTX3 (deltex E3 ubiquitin ligase 3)
- DTX3L (deltex E3 ubiquitin ligase 3L)
- DZIP3 (DAZ interacting zinc finger protein 3)
- ELAVL1 (ELAV like RNA binding protein 1)
- FHL1 (four and a half LIM domains 1)
- HDAC2 (histone deacetylase 2)
- HERC5 (HECT and RLD domain containing E3 ubiquitin protein ligase 5)
- IPO11 (importin 11)
- ISG15 (ISG15 ubiquitin like modifier)
- ITCH (itchy E3 ubiquitin protein ligase)
- LDHA (lactate dehydrogenase A)
- MARCHF3 (membrane associated ring-CH-type finger 3)
- MDM2 (MDM2 proto-oncogene)
- MID1 (midline 1)
- MID2 (midline 2)
- MKRN3 (makorin ring finger protein 3)
- NFE2L2 (NFE2 like bZIP transcription factor 2)
- PCGF2 (polycomb group ring finger 2)
- PPM1B (protein phosphatase, Mg2+/Mn2+ dependent 1B)
- PRAM1 (PML-RARA regulated adaptor molecule 1)
- PRKN (parkin RBR E3 ubiquitin protein ligase)
- PTBP2 (polypyrimidine tract binding protein 2)
- RIGI (RNA sensor RIG-I)
- RING1 (ring finger protein 1)
- RLIM (ring finger protein, LIM domain interacting)
- RNF10 (ring finger protein 10)
- RNF103 (ring finger protein 103)
- RNF11 (ring finger protein 11)
- RNF111 (ring finger protein 111)
- RNF114 (ring finger protein 114)
- RNF125 (ring finger protein 125)
- RNF14 (ring finger protein 14)
- RNF166 (ring finger protein 166)
- RNF185 (ring finger protein 185)
- RNF19A (ring finger protein 19A, RBR E3 ubiquitin protein ligase)
- RNF2 (ring finger protein 2)
- RNF220 (ring finger protein 220)
- RNF25 (ring finger protein 25)
- RNF4 (ring finger protein 4)
- RNF5 (ring finger protein 5)
- RNF8 (ring finger protein 8)
- RUNX1T1 (RUNX1 partner transcriptional co-repressor 1)
- SIAH1 (siah E3 ubiquitin protein ligase 1)
- SMURF1 (SMAD specific E3 ubiquitin protein ligase 1)
- SMURF2 (SMAD specific E3 ubiquitin protein ligase 2)
- SPEN (spen family transcriptional repressor)
- SRPK1 (SRSF protein kinase 1)
- SRPK2 (SRSF protein kinase 2)
- STUB1 (STIP1 homology and U-box containing protein 1)
- TBC1D1 (TBC1 domain family member 1)
- TRIM2 (tripartite motif containing 2)
- TRIM23 (tripartite motif containing 23)
- TRIM27 (tripartite motif containing 27)
- TRIM28 (tripartite motif containing 28)
- TRIM31 (tripartite motif containing 31)
- TRIM32 (tripartite motif containing 32)
- TRIM37 (tripartite motif containing 37)
- TRIM38 (tripartite motif containing 38)
- TRIM39 (tripartite motif containing 39)
- TRIM45 (tripartite motif containing 45)
- TRIM50 (tripartite motif containing 50)
- UBA1 (ubiquitin like modifier activating enzyme 1)
- UBA7 (ubiquitin like modifier activating enzyme 7)
- UBC (ubiquitin C)
- UBE3A (ubiquitin protein ligase E3A)
- UBE3B (ubiquitin protein ligase E3B)
- UBE3C (ubiquitin protein ligase E3C)
- UBOX5 (U-box domain containing 5)
- UBR5 (ubiquitin protein ligase E3 component n-recognin 5)
- UNG (uracil DNA glycosylase)
- WWP1 (WW domain containing E3 ubiquitin protein ligase 1)
- WWP2 (WW domain containing E3 ubiquitin protein ligase 2)
- XIAP (X-linked inhibitor of apoptosis)
- ZNRF1 (zinc and ring finger 1)
